# TARS

Organism: Homo sapiens
Source: Harmonizome dataset Pathway Commons Protein-Protein Interactions
Set type: interacting protein
Association: protein-protein associations from low-throughput or high-throughput protein-protein interaction data
Measurement: association by data aggregation

threonyl-tRNA synthetase. Aminoacyl-tRNA synthetases catalyze the aminoacylation of tRNA by their cognate amino acid. Because of their central role in linking amino acids with nucleotide triplets contained in tRNAs, aminoacyl-tRNA synthetases are thought to be among the first proteins that appeared in evolution. Threonyl-tRNA synthetase belongs to the class-II aminoacyl-tRNA synthetase family [provided by RefSeq, Jul 2008] (NCBI Entrez Gene Database, 6897)

Genes (1105):
ANKHD1, RNF2, HNRNPAB, GNAT3, TALDO1, EEF1A1, MYL12B, H2AX, PICALM, RPS7, MYH4, SEPSECS, SNRPD3, SEC24C, PLAA, MYL6, NUDT21, ATP5F1A, PRDX6, SAR1A, SDHB, GDI2, RTRAF, SNRPA1, ALAD,
EIF3I, ACAT1, TFRC, OGDHL, CDK1, PPA2, RPL4, IGHG1, SLC25A24, PARP1, PPA1, TNPO2, AP2B1, SHMT2, RPS19, HMGB2, NIBAN2, EDC4, ILF2, ARG1, ATP1A2, HBG2, EIF4E, GNB1, KIF5B,
RPA1, EMD, PRPF4, XRCC5, PRKACB, KRT6A, RBM4, SF3A3, NAE1, VARS1, GART, IQGAP1, CLIC5, BLVRB, CIRBP, CAPZA1, GALE, HNRNPC, IKBKG, ADK, ECHS1, RAP1B, IKBKB, POLR1C, EIF4A2,
HBG1, SNRPD1, GAPDH, SIPA1, ATP6V1A, RPS21, MRTO4, RPL13, FLNA, DDA1, NSF, PSMC3, GMPS, ACTR3, AARS1, LAP3, MAPRE1, ERGIC3, MARS1, RPL30, SNAP23, RBBP4, ALDH2, RAB10, IGF2BP3,
GP1BB, APEH, RPL24, RNPEP, PPP2CA, SART3, PSMA7, CBL, RPL29, COPB1, ACTN4, S100A7, UBA7, PSMB5, DDX39B, ALDH9A1, CPSF6, BMP2K, ACP1, HNRNPA1, MACF1, ANP32B, SEPTIN7, RPS10, HSPD1,
DOCK8, CTPS1, SND1, SRSF9, TRIM28, LMAN2, SSBP1, SLC25A12, PSMA2, GARS1, ITGB1, LGALS1, AFDN, PPIA, XRCC6, FOXO3, DDX5, LONP1, RAP2B, PSMD11, PGAM5, H2BC21, SUN2, CHD4, MCM3,
PSMA3, DSC1, DNAJC9, HNRNPM, PRDX1, RPL3, PYCR1, RAB11B, PPP1CB, SRP9, MCM2, COASY, PAICS, MBNL1, ZMPSTE24, BROX, CSDE1, EIF4H, SRI, IGF2R, ALDH1B1, DDX21, SET, SRM, UBE2N,
RPL6, CUL4A, RPL22, NRBF2, LPCAT2, MTHFD1, SUMO3, H1-5, NSUN2, PDCD6IP, CAT, U2AF1, MAP1LC3A, RPL19, CTSD, KHSRP, NUP155, NIBAN1, SEC31A, PGK1, DDX1, FEN1, UBA5, LMNA, ATG13,
CSNK1A1L, ARHGAP4, LASP1, SNX3, DHX16, RPS15, KRT2, PRKDC, PABPC3, TK1, FAF2, ARL2, KTN1, PSME3, ADAMTSL4, ERLIN1, STAT5B, AHNAK, LRRC59, NDUFS1, PSMC6, CYFIP1, ITSN2, ERCC4, DCP2,
HBE1, RPS5, PCBP1, CHMP4B, DECR1, ARPC4, UCK2, PRDX3, ILF3, SARS1, PSMA4, IPO9, PYCR2, ATXN10, SF3B1, LYPLA1, ELAVL1, ACTG2, ITGB2, ACTR2, TPM3, KRT31, HNRNPK, MTREX, PHB1,
ATP5F1B, PSMB2, RPLP2, ATP4A, LPCAT1, RPL32, UPF1, RPS8, DCAF5, PDCD6, VDAC2, PRKAB2, DNAJB1, IMMT, ATP1A1, HSD17B10, LDHA, CHI3L1, G6PD, NCSTN, LANCL1, SCCPDH, ATP1A3, ACSM3, SEPTIN2,
EIF2S1, ABCF1, KRT8, RPL27A, ANKFY1, AP2A1, FUBP1, HK1, SH3BP1, RPLP0, BOLA2, LSM12, KIF5A, CPT1A, ACTC1, PTPN11, COPE, GNAS, SLC3A2, VPS26A, NRDC, TNPO1, TECR, MCM6, TRAP1,
EIF2S3, BZW2, EEF1D, ATG7, PFDN2, RPL13A, LMNB1, PLS1, USP15, CYCS, SLC25A13, RPS24, TUBB1, UBE2L3, TUBB4B, RSL1D1, FKBP8, EPS15, RPL10A, MRPS34, UBA52, AMBRA1, TGM2, VCP, XPOT,
ARAP1, RPL36, GSTP1, HNRNPA3, FN1, ZWILCH, HSP90AA1, CUL5, ADSL, IPO7, NDUFA5, EIF6, HSP90AB4P, CLTC, ULK1, RPS6KA3, EIF3B, CORO1B, DCTN2, DNM1, FSCN1, SURF4, PKM, CYRIA, PTK2B,
YTHDF2, SPTBN1, DBN1, ELF3, OLA1, SEC23B, PCMT1, RPS27A, KRT19, HSPA8, KCTD12, H2BC11, LARP1, GFPT2, PFAS, NIPSNAP2, XRCC4, LYPLA2, PI4KA, CKAP5, PRRC2C, HSPA9, YWHAE, HSP90B1, CHCHD3,
DLD, IMPDH2, SUB1, MRPL13, BUB3, ZYX, AGPAT5, MRPS28, HNRNPD, IDH1, SSB, RPL17, NCAPG, RPL23A, TCP1, RPS4X, RPL28, KPNB1, NAA15, COPG2, C1QBP, DRG1, SF3A1, TIMM50, ATP5F1C,
PSMA1, GANAB, PIK3C2A, DYNC1LI2, RTCB, PDIA6, ITGA5, DLST, QKI, CSTF3, CLGN, CARS1, AGFG1, TUBB4A, FAR1, CRKL, PDHA1, SCYL1, NACA, SLC2A1, HNRNPDL, SYK, PRPS2, ARHGEF4, UTP18,
IGF2BP1, DHX30, ALDOA, PAFAH1B3, PFN1, GNAL, ASNS, RPL18, ZW10, MRPS6, COPB2, RPL7A, NUDC, AHCY, NIPSNAP1, IDH3A, NAPA, VPS35, PFKL, PSMD3, SUMO1, PSMB6, CTSH, TPR, TOP2A,
HK2, RPS6KA2, RBM12, DNAJA2, YES1, KLC1, GOLGA7, STMN1, SAR1B, SNRPA, RPA2, ATP6V1B2, GSTK1, SF3B3, RPS16, CBX3, STIP1, EEF1B2, EIF3D, SERPINB8, CLTA, OPLAH, CNN2, RPL38, INPPL1,
MAPK1, RPL7, BCAR3, ALDH18A1, NEDD8, RPL15, CAPRIN1, IPO5, CNOT11, UFM1, ACTN3, ACTN1, PTGES3, UBAP2L, CELF2, QARS, RCC2, CDK2, KRT9, H1-10, H1-4, YARS1, HSPG2, UQCRC2, RPS28,
FLNB, ENO1, SNU13, PRKAG1, AIMP2, ECPAS, IKBIP, ATAD3C, NDUFA2, H4C6, NUP214, SMARCB1, NUP210, MEMO1, PPT1, ATP2B1, EXOC5, SRSF3, MCC, RSU1, SRSF6, HSPA5, HDAC1, CAPN2, PSMD13,
ACTBL2, CAPZB, PDHB, AURKA, RBMX, MCM7, PABPC4, IKBKE, COMT, TFAM, PPP1CC, CAND1, RPL31, PDLIM5, RACK1, RPL8, VAPA, MYH10, RAE1, GFPT1, FLOT2, SNRNP70, HNRNPL, YBX1, RRM1,
DDX3X, TTC9C, YWHAQ, RAN, PHGDH, PSMG2, GCN1, KPNA2, ANXA1, CCT3, FAU, PAFAH1B2, HNRNPA0, AP3B1, ARF6, SFPQ, SRPRA, HNRNPF, EIF4G1, HNRNPH3, RPL26, GNAI3, YWHAZ, STOM, SEPTIN9,
PDAP1, MYO1E, CCT8, KIF2C, PRR4, GRK2, ACOT13, APOBEC3C, WDR36, DVL2, MYH2, GNAO1, DDX6, H2AZ2, RPS13, PRKAG2, ARCN1, ATAD3A, IPO8, PCBP2, PELP1, DDX42, CTPS2, DHCR24, MACROD1,
ATP2A3, ABCE1, ILKAP, EIF2A, TBC1D15, ANKRD17, HSP90AA2P, KIDINS220, IDI1, SDHA, THOC2, TUBAL3, ATAD1, PDCD10, SDCCAG8, RAC2, EFTUD2, HBZ, CCT6A, HNRNPH1, U2AF2, CUL4B, ATP6V1H, STRAP, PSMC5,
MSI2, UBR4, VTA1, RPL27, ALYREF, CD2AP, RBM3, RPS3A, SCAP, SFXN1, PSMB3, DCAF17, IPO4, ACACA, DDB1, DHCR7, PSMB1, CACYBP, TUFM, RNH1, DHX15, ATP2B3, EEF1A2, HSP90AA4P, AKR7A2,
DNAJC7, VHL, NPM1, CNOT3, ETFA, UBE3C, RPS2, DDB2, PSMD1, CKAP4, SNRPB, NUCLEOLIN, EIF4A1, HIP1R, SEC61B, PRKAA1, TOP1, H3-4, PSMD2, RFC4, TCERG1, ELMO2, TUBB6, ATP5PO, PPID,
CYRIB, LRPPRC, SLC25A1, HDAC5, DNAJA1, RPS15A, OTULINL, CYFIP2, SEC63, DPYSL2, MSN, RAB35, RPS27, DDOST, DYNC1H1, G3BP1, APRT, ARF5, TKT, NAA38, PRMT5, ATP2A2, TARDBP, GNB1L, GNA13,
PSMD6, PSMG1, YWHAH, MOGS, PTPN23, PREP, RPS9, NDUFV2, MRPL43, SERPINH1, TYMS, BABAM2, MIF, PSMD7, BRCA1, CFL1, CAD, KRT10, EPN1, SQOR, RPS14, SDCBP, NRF1, MYO1F, NDUFA9,
PPIL1, SCFD2, SLC7A5, SCRIB, PPIH, PGM1, RPL11, TRAF6, H2AC1, IDH2, KRT18, HSP90AB2P, FUBP3, XPO4, ATP2A1, TAGLN2, SNRNP200, PSMD9, XPO1, EEF1E1, STX4, RPS18, GSTO1, DIMT1, TUBB8,
RPS6KA1, ERLIN2, SLC25A5, RPL21, ATL3, ILK, RPL23, RPS3, XPO5, EIF3F, FDFT1, RUVBL2, PPP1CA, HEATR1, TLN1, POLR2C, SMARCA4, PPP2R2A, SLC1A5, HNF1A, LSM3, CUL1, RPL10, NEK9, SNRPF,
CHMP2A, YWHAG, AFG3L2, NQO1, CUL2, GNA12, DDX17, NUP93, NDUFS3, GAR1, GLUD1, TPP1, HADH, RPL12, NCBP1, COPG1, HLA-B, IARS1, PPP2R1A, CSE1L, PIAS2, SMCHD1, DIAPH1, LCP1, HARS2,
RPS11, CPSF7, CAP1, NAMPT, TTLL12, PIN1, PES1, PDCD5, HSPE1, SNRPD2, RCC1, VIM, STXBP2, SMAP2, SNAP29, FKBP4, CUL3, PRKAA2, CNOT1, ITGA4, PHF5A, ESYT2, VDAC1, PMVK, GALK1,
PLOD1, DARS1, MSH2, TXN, TUBB, LDHB, PCM1, CPNE1, HAT1, HNRNPH2, HADHB, VAMP8, EIF5B, SEPTIN11, ITGAV, AP2A2, EPRS1, WARS1, ATP2B4, MCM4, CSNK2A1, ACTN2, MYBBP1A, CCT4, EIF3C,
FAM114A1, YWHAB, PA2G4, SUPT5H, VPS28, SCAMP3, USP39, LARS1, NOLC1, MDH2, DYNC1I2, RBM14, ATP1A4, PRMT1, POLD1, STON2, RPL14, UBC, SLIRP, EIF3H, VCAM1, CLIC2, CORO1C, APOE, MAP1B,
NHP2, EPS15L1, CNBP, PABPC1, OGDH, VASP, KRT1, CBR1, SMARCA5, PCNA, AIMP1, LRBA, DNM2, M6PR, DDX18, PRDX2, ARHGEF2, CORO7, PSMD12, TRIP13, PNP, UBE2M, PSMD14, RAB7A, MATR3,
DCAF1, ARHGEF1, NUP205, PIAS1, HBA2, ATP5ME, PRKAB1, KRT16, RANBP1, ETF1, UBD, CNOT10, ATP2B2, FLOT1, TOMM34, NARS2, CLNS1A, CCAR1, RPL35, GTF2B, ACO2, ESD, NECAP2, NONO, ALDH7A1,
PTBP1, TUBB3, PSMA6, EIF3K, PRKCD, H2BC12L, NOP56, NOP58, XPO7, PRKCB, PRPF19, AK2, EIF3E, CLTB, IGF2BP2, DHX9, CAPNS1, UGP2, MPP1, SEC22B, NCKAP1L, RAC1, AKR1C1, RPL18A, RPS23,
BYSL, NTPCR, NUP188, KRT77, SYNCRIP, HNRNPA2B1, ABCD1, HSP90AB1, ARHGEF7, COLGALT1, CSNK2B, DNM1L, UBE2NL, CCT2, DNM3, HSD17B4, ALDH1L2, RPN1, STAT3, UFC1, S100A8, GNAI2, WDR77, AP2M1, ESYT1,
STXBP3, SF1, MYO18A, HMGA1, TMPO, CANX, H2BC13, RALY, CAMK2D, RPL5, SCN1A, WASHC5, DCAF11, FLNC, AP1B1, UBL5, ARPC3, HMGB1, RPS20, GRB2, RPS6, FASN, NOMO1, RAB5C, HEATR3,
KRT5, SNRPE, HARS1, FARSB, RPSA, WDTC1, SSRP1, GTPBP4, HSPB1, CDC37, FUS, MYL4, RPS25, NPEPPS, HP1BP3, SRSF1, NAT10, CARD9, RARS1, LTA4H, COPA, ATXN2L, PRKACA, DNMT1, KIF5C,
PSMA5, CSNK1A1, SFXN3, NANS, HSPA1B, MACROH2A1, EPB41, HNRNPU, CAPN1, DDX47, HNF4A, TIAL1, ANXA2, CCT5, AP2S1, ST13, CCT7, NAPG, PLS3, HNRNPR, KARS1, UBA1, FBL, MCM5, GLRX3,
PAPOLA, EIF4G2, LRRC8C, NARS1, DAB2, EIF4G3, HADHA, PUM1, ARF1, GABARAPL2, ACOT8, EIF4A3, VCL, EMG1, CLIC1, TRAPPC3, PRPF3, ACLY, PFKP, ISG15, DAZAP1, MRPL19, EIF3L, HIP1, SRP14,
FERMT3, RAVER1, NDRG1, EIF3A, BAG6, MYH9, PUF60, PLIN3, PLEC, EEF1G, EEF2, PPP2CB, PRPF8, RPS26, GRK3, MRPS23, MDN1, KANK2, PIK3R2, MTA2, PHB2, IST1, SUMO2, ACTG1, RPL35A,
EIF5, MAP4, EBNA1BP2, PSMC4, BAG2

Link: http://www.ncbi.nlm.nih.gov/gene/6897
